# alternating

Organism: Homo sapiens
Source: Harmonizome dataset GeneRIF Biological Term Annotations
Set type: biological term
Association: gene-biological term associations from literature-supported statements describing functions of genes
Measurement: association by literature curation

Genes (25):
ACE AQP4 ATP1A2 ATP1A3 CACNA1A CALCA CFTR FEN1 FRMD7 HOXB4 IL15 IRS1 MMP9 NHEJ1 PKD2 POLB SLC18A2 SLC1A3 SLC2A1 SULT1A1 TAC1 THBS1 TLR9 TRPC1 XRCC4
